WP323 Biogenic Amine Synthesis
Rattus norvegicus, miEAA, miRWalk Pathways mature

microRNAs (2):
rno-let-7d-5p rno-miR-23a-3p
